NCI-H187
Homo sapiens, Harmonizome dataset COSMIC Cell Line Gene Mutation Profiles

Set type: cell line
Association: gene-cell line associations by mutation of gene in cell line
Measurement: gene mutation by data aggregation

Genes (900):
USP33, FMN1, KIAA0586, GBP6, SLC37A3, ADAM29, ARHGAP42, DOCK9, FAM78B, ZFAND4, FHOD1, PKHD1L1, PRAMEF1, PRELP, ADAM19, PDE6A, VPS16, PSMD1, NRDC, DPYD, CFTR, SIN3A, KLHL26, HS6ST2, DDIT4L,
ARMCX4, PRKAB2, KRTAP4-11, GBP5, KCMF1, TIGD3, SCYL3, EPS15, CYP4F11, DDX12P, CCDC183, TUSC3, USP24, KIF9, PIGG, CASP8AP2, ZFYVE26, WDR91, CMTM8, RIF1, AIG1, LRSAM1, ARHGEF10, OR4C3, FITM1,
ROBO4, RECQL4, AFF1, SLC2A12, MUC20, SIGLEC1, IK, SLC6A12, CSPG4, CASP4, KIDINS220, SNAP47, SPATA1, RBM12B, NBEAL1, SIPA1L3, TNKS, SERPINA12, RAB34, ZMYM6, ZNF814, CD101, CACNA1C, ANKRD12, MSL3,
AGBL5, CALM3, EPB42, RSPH6A, WDR73, OR10Z1, CATSPER1, RUVBL1, ZNF236, HPS5, STARD3, GALE, TAF6L, KLRC3, TKTL2, PIK3R4, HCK, SRRM2, KRT10, RSBN1, COL11A1, SPRR3, MMP2, MUC5B, OR4A15,
EPPK1, AIDA, SVEP1, LCT, SBNO2, SLC24A1, MAGEF1, LGI2, RALGAPA1, F13B, STX5, RPE65, SUPT6H, NPL, PAQR9, HNRNPM, MDH1B, MMP17, CT62, SIX2, CCDC57, WASHC5, NUP205, LCE5A, DDX60L,
EIF3E, BRD3, FUCA2, LAMA5, SI, LEMD3, SLC4A11, TNIK, DNAAF5, WDFY3, KLHL10, PPIG, BFSP2, TIAM2, BTBD2, EHBP1L1, TACC1, LAMC3, LILRA2, PDLIM5, POLR3A, IL1R1, CP, LGALS9, MBD6,
SLC27A5, FREM3, RGS14, SLC4A3, PDE4DIP, TOGARAM1, TIMELESS, CAMTA2, KIAA0319, ANKHD1-EIF4EBP3, OPA3, NR1H2, GPR52, KCNH5, MMP3, EIF3L, MFSD11, SNRNP40, DPP6, DENND5B, SH2D5, VKORC1, CNTRL, PDE4B, A2M,
LUZP2, TMEM147, PSMA6, SLC23A2, OR4C16, USHBP1, IFT38, PGR, CCDC93, TNIP1, LTN1, SERINC3, KRT37, ARL5A, WDR87, SERPINA2, OR1L1, ZNF664, SIGLEC5, STRIP1, LHCGR, GCH1, ATP2B4, PPARG, POU6F2,
CELSR3, ACTRT1, MAP4, OLFML2A, NUP210L, SLF2, NRXN3, STOX2, RNH1, DNAH8, FER1L5, S1PR1, ADCY10, MYO15A, PAPLN, VWCE, IFT54, TP53, LRRC8E, SLC52A2, TLR2, WNT5A, AGTPBP1, MUC12, EIF2S2,
NXF3, STYXL2, TPSD1, NDUFS1, CD27, GBA2, LRRK1, MUC1, CA2, MYO18B, PCM1, CLDN20, PPP1R3B, CUL7, BAZ2A, VPS13B, SYT11, KCNK10, WDR70, RHBDF1, PLCE1, VPS13D, CCNE1, ABCA3, MDN1,
HEPHL1, TAB2, MAGEA1, PCCA, ANXA6, IL13RA2, ZNF160, TMEM255A, SELENBP1, ATXN7, PLCB1, OAZ1, GRIA1, SSH2, TGFB3, HMGN1, SETD2, OTC, GPBP1L1, TXNDC2, ATP6V1A, ANK1, OAS3, PPP1R13L, TAS2R4,
SLC20A2, WDR7, SAMD4B, ZNF267, KMT2C, ZSWIM3, ZNF223, AKAP3, GARNL3, NEK1, AKAP9, TNFRSF21, LRGUK, MUC17, SLFN5, DNAH14, LAMA1, OPRPN, PLA2G4F, SEC63, TSR1, LRIG3, OR8K1, REP15, SLC46A2,
MKKS, TRIP11, CPSF3, NOP2, ISCA1, RASAL1, DRD1, VPS50, HMGXB3, RIPK1, CCDC14, MADD, CHRNA10, RUNX1T1, SERPINA11, SLC11A2, SHROOM3, LTBP4, DNAJC2, GEN1, THRA, NVL, SYT9, PDYN, TP73,
NPHP4, TOP1MT, USP37, AGBL1, OR5AK2, ARHGAP35, ACOT9, NELL2, ZNF804B, PXDN, BIRC6, COL17A1, ATAD2B, MAST3, BICRAL, CDC42, KRT16, TMEM94, OR10AD1, SLC25A32, ZNF487, CCDC141, F5, KIF26A, ABCB4,
ZNF462, PTPRD, GPR158, PRAG1, AFDN, OR51V1, NINL, SATB2, IQGAP3, MTMR4, UGT2B7, TBC1D24, DACH1, TBXAS1, ZNF41, ITGB8, PAX6, CHRM2, GTF3C4, GRIK3, CAST, MPEG1, PTK7, EYS, BDP1,
CDH20, LRRC7, ZNF780A, UGT2B11, NUP43, USP12, SCN8A, BRF1, SLC13A4, ABCG1, DYNC1I2, HNRNPF, TOX3, CARMIL1, ESRP1, AGAP2, MLXIP, PHC1P1, ZNF598, SH3BP2, MAN2A2, FKRP, LYAR, ZFC3H1, ZNF536,
DGCR6, TOR1AIP2, CBLL2, DNAH1, APBB1, SEPTIN11, IRS1, MDGA2, PTF1A, KIF13B, PDZD7, RPL35, RASSF9, SLC26A4, LRRK2, LIPG, STX6, SIGLEC11, GAS2L2, TFAM, RFESD, OASL, LMTK1, GOLGB1, ATP1A3,
COL4A2, PER1, HDGFL3, CLCNKB, ITPR3, GMPR, LPCAT3, CBY2, LY6G6D, CCR6, DDX3X, GPR153, SCN9A, STXBP5, ENPEP, PLIN4, CRLS1, HIPK1, NBEAL2, ZNF226, LGALS3BP, KRT6A, ETNPPL, BCAN, EYA4,
SIK1, ESS2, FRAS1, P4HA3, PLXNC1, OPTC, CASP1, ZNF572, CEP170B, DDI2, NUP93, PTPN23, IGSF3, IDUA, TELO2, RELN, KRT74, ALG10B, BSDC1, CYTH3, DCAKD, PTPRU, TMEM201, DNTT, ELF5,
EMID1, DNAH10, CASKIN2, ZDHHC13, PRAME, CLSTN3, PCDHGB6, NAT10, MUC16, OR8B8, DENND4B, ALPK2, GDA, LIPE, ARID5B, BTNL2, PHF14, ATP2C1, ZNF274, DGCR8, ZNF518B, OR1J2, STAB2, SYNE1, THSD1,
HLA-C, TJP2, DOCK8, SMC4, MRPS16, KIR3DL1, CDC25B, NSRP1, VAT1L, LEKR1, TTC9C, STRIP2, HTATSF1, CARD11, CD1E, UGT3A2, MYO16, TLK1, HYCC1, FANCM, DRC11, KMT2E, TF, TAX1BP1, ERBB4,
UBR1, NEMF, MAST2, RAD52, MAMSTR, IPO7, ZUP1, B4GALT5, PLCG2, MLIP, MKI67, CCS, FANCB, ANKRD31, MSTO1, AP2M1, ARL4D, POLR2A, EP300, TH, C1QTNF3, SLC5A11, ZFP2, MYH6, ZMPSTE24,
RBM41, KIF14, MYCBP2, MADCAM1, PRKCG, CSMD1, FGFR4, LYVE1, OR14K1, UQCRC1, KIAA0319L, DMAC2L, ESR2, ZNF614, ZMIZ1, NARS2, ZIM2, GRIN2C, DEAF1, SLC25A29, TPO, SPTLC3, ALLC, TMEM270, CFH,
TAF4B, RANGAP1, TM9SF2, CUEDC2, SMARCA1, HTR1A, ALDH16A1, OR7E5P, NWD2, COPA, PCNT, BAIAP3, UXT, SNED1, EVPL, RGMB, OSBPL5, PSG8, LILRB5, OR8K5, BTN2A1, PRSS1, LRRN4, TCIRG1, TLE2,
EFNA3, OXCT1, PTGES2, CENPT, PCSK6, WDHD1, KIAA1328, KIF2B, TG, HOXB1, OR5K4, OR4K17, FN1, ABLIM2, RMND5A, PCDHB6, MS4A10, SPAG17, SAMD9L, ARMC3, SDF4, IER5, GIGYF1, OTUD6B, XKR4,
EPS8, PCDHB11, MMP15, CD36, A2ML1, PPM1N, KANK4, METTL15, HIF1A, ALK, PSIP1, BBS1, ATM, TRPV6, OPN1LW, RAI2, PAPPA, GUCA1B, ATP23, FABP7, PLA2G4C, TET3, DEFA4, KCNJ10, SLIT2,
PRR14L, OR4D2, BMP4, PRDM15, GASK1A, CFAP53, CAPN1, NELL1, VEZT, DENND2A, OR52A4P, MUC4, LMNB2, MEF2C, PLPPR4, VARS2, IRX4, TUBGCP5, SRBD1, MOGAT1, PPP1R14D, FRMPD4, CAT, SSTR4, CD48,
ISG20L2, RTN4RL1, ATP9B, DMXL2, DYRK1A, MAGEA10, CALCB, CFAP46, SLC22A8, NLRP13, LAMB2, BLTP1, TNN, MUC2, HIVEP2, ODAD4, MAST1, NIN, ZNF546, RNASE12, DSG3, TAPBP, CCDC15, LRFN5, IGFBP1,
ZNF561, NHSL2, PRDM16, PLSCR4, CKAP5, BMP10, CDH18, INTS1, MICAL1, ADGRG4, FMNL3, MUC6, OR14C36, ZNF326, RBM27, SERPINB3, LINGO4, CEP162, SSC5D, L3MBTL2, ECT2, RSAD1, DFFA, UGGT2, MACF1,
GSDMA, LNPEP, ARRB1, SLC15A4, FRMPD2, ACSS1, FOXN3, AKAP7, TCHH, POLRMT, RHPN2, LYPLA2, AMZ1, ATRX, MYO7A, OR6P1, PPP1R16A, SMTNL2, PIGT, CELF4, P2RX7, TRPM2, PEG3, DMD, PCDHA4,
ADAM20, CASP12, FOSB, TXLNB, PRDM1, HUNK, IMPG2, STARD10, DHX15, BLZF1, DEPDC1, MRPL1, GPBP1, TECPR2, MIA2, CADM4, NR3C2, EPB41L4A, USP16, LRFN3, KRCC1, DNAH9, PNPO, GJC3, CNTLN,
TNFRSF11A, TAF1A, TRH, XRN1, MICAL2, KIF7, GOLPH3L, MUC5AC, PCDH1, KIF4A, GLP1R, GNL1, RFX7, NOAZFP, SF3A2, EFNA1, STIP1, ZDHHC5, BRDT, ERLEC1, UTRN, ADCK2, SYT13, RHOT2, B3GALNT2,
MOCS1, PKD2L1, PEX13, ILDR1, GIT1, PITPNM1, FAIM, SPRR2E, MRPL45, TM9SF3, TTC3, TSC2, TTN, SLC39A4, WNK3, FASN, CERS4, NAXD, HTR4, MTHFD1, NAALADL2, ANKHD1, ANKRD30B, CDCP1, DNAH2,
ASRGL1, CCDC87, DLGAP3, SEMG2, GML, ATAD2, DGKH, MFSD2B, MBOAT7, HEATR5A, GOLGA2, RYR1, ZNF700, SPTA1, ADCYAP1R1, STUB1, LETM1, COL6A3, NEDD9, PHF3, XPO1, HAUS5, EPHA5, NME7, PPIP5K2,
STRN, CNNM3, BCLAF1, KLRC1, TENM1, NLRP9, WDFY4, SLITRK1, NAV2, DSC2, FBXO4, SLC10A5, ATP6V1C1, TNS3, DOCK3, ZNF165, PABPC5, HS3ST1, CDCA3, HNRNPUL2, ANKRD55, SRPK1, PDGFRB, ADIPOR2, CCR9,
F11, SYT16, ABHD16B, HADHA, FBXW8, MYLK2, ZSCAN9, SLC6A19, MOS, MS4A14, OS9, CAPN6, ABCA13, KIF4B, WNK4, H4C16, SYNCRIP, PHC1, RAX, OR52K2, ADAM15, TYR, MYO7B, PLAG1, TAF5L
